Organism: Homo sapiens
Source: miEAA, GO Annotations indirect mature

microRNAs (5):
- hsa-miR-1-3p
- hsa-miR-340-5p
- hsa-miR-374b-5p
- hsa-miR-454-5p
- hsa-miR-4670-3p

microRNA set: polyphosphate metabolic process (GO:0006797)
